lipofuscinosis
Mus musculus (genes given as human orthologs), Harmonizome dataset MPO Gene-Phenotype Associations

accumulation of intracellular autofluorescent material, in the form of brownish fatty pigment, in lysosomes as a normal part of senescence or aging (Mammalian Phenotype Ontology, MP_0008842)

Link: http://www.informatics.jax.org/searches/Phat.cgi?id=MP:0008842
Set type: phenotype
Association: gene-phenotype associations from phenotyping studies of knockout mice
Measurement: association by various assays depending on phenotype

Genes (10):
PPT1 CERS1 LRRK2 SIRT7 GLMP NHLRC1 ATP13A2 GRN CCR2 CCL13
